Organism: Homo sapiens
Source: Enrichr library ARCHS4 IDG Coexp
Set type: genes whose expression correlates most with the named gene across public RNA-seq samples
Resource: http://amp.pharm.mssm.edu/archs4

Genes (299):
LY6H, SLC22A17, ARHGEF9, LINGO1, SYT11, CEND1, PAFAH1B3, DOC2B, ACTL6B, NPDC1, BMERB1, MAST1, CCNI, RTN1, REEP2, CAMK2B, IRX3, CPLX2, ANO8, ANKRD13B, ATP6V1G2, SYNGR1, DPF1, PDZD4, SCAMP5,
FIMP1, RPL12P20, ARHGEF4, BRSK1, ADGRB2, CCDC184, EPB41L1, ADGRA1, FAM219A, RAB6B, DIRAS1, ADCY1, MAB21L3, TMEM59L, KLC2, MATCAP1, DPYSL4, CHRNA4, SNCB, MEIS3, GDAP1L1, PRR36, CELSR3, SYN2, SLC12A5,
LMTK3, ENO2, ASPNAT, ATN1, TMEM132A, SEPTIN5, NICOL1, APLP1, RAB3A, ARHGDIG, NLGN2, PHF21B, DLGAP4, LHX5, TPPP, GRIN1, STMN2, NGRN, DPYSL5, CTNND2, INA, CACNG8, RP5-1187M17.10, CACNG7, KIF3A,
PRKAR1B, SLC8A2, PNMA8A, CAMK2N1, PACSIN1, CELF3, GPC2, RIMS3, PIANP, KRR1P1, MAP6, TLCD3B, CDK5R1, CALM3, MVK, STX1A, GDI1, NCS1, AC068657.2, KIF5A, TUBA1A, GNAO1, UNC13A, DPYSL3, DLG4,
TTC9B, PNMA8B, CCK, CHD5, L1CAM, KLC1, SLC17A7, SAMD14, CHST1, SULT4A1, SV2A, RTL8C, SRRM3, NACAD, TUBB3, FKBP1B, ENHO, IGSF21, B4GALNT1, CLSTN3, PPFIA3, CA11, DDAH2, KIF3C, KALRN,
KCNQ2, NYAP1, SBK1, NPTXR, TMEM8B, FAM171A2, KCNJ9, TMEM179, NMNAT2, JPH4, CAMK2A, STXBP1, STMN4, FAM163B, NDRG4, CRMP1, NISCH, CADM3, APBA2, RUNDC3A, PGBD5, FAM131B, STMN3, MAP3K9, IQSEC3,
PRRT2, ARHGAP33, KNDC1, CAMK2N2, NDN, CABP1, JPH3, DENND6B, TUBB2B, GDF1, SRCIN1, DMWD, TCAF1, NCAM1, NFASC, MGAT5B, TSPYL4, MAP1B, ATCAY, KCNJ4, FAM131A, ADGRL1, NCDN, NRXN3, INSYN1,
PLXNA3, TTC3, MAGED4B, GRIK5, RPH3A, B4GALNT4, DBNDD1, PPP2R2C, CDK5R2, ASPHD1, MAPK11, FBXO44, TUBB2A, SPTBN4, PCBP4, PHYHIP, SYN1, SYT3, CHST8, ELAVL4, WASF1, SPINK9, TTBK1, C14orf132, ATP6V0E2,
BRSK2, NRXN2, AP3B2, B3GAT1, PTPN5, SCN3B, SEZ6L2, NSG2, RP5-878I13.1, UCHL1, PRKCG, EVI5L, GNAS, ARNT2, CRIP2, RUSC1, SLC6A17, CTXN1, PTOV1, DISP2, CNIH2, CASKIN1, ATAT1, GPR162, APC2,
PCSK1N, CALY, TMEM130, ADAM11, SNPH, ATP1A3, CELF5, DMAC1P1, MAPK8IP2, CLSTN1, LGI2, CADM4, UNCX, GNRHR2, HID1, FSD1, PPP2R5B, CTNNA2, RBFOX2, KIF5C, DUSP8, TMEM35A, MAP1A, CNTNAP1, ELAVL3,
ARVCF, MAPT, SLC6A7, SRGAP3, SHISA7, DTX3, BSN, DNM1, ZFHX2, TAGLN3, NRN1, CTIF, FXYD6, CASTOR3P, LRRC4B, UNC5A, CLIP3, CARMIL3, MAP2, SVOP, SYP, VSTM2L, ZSCAN18, TFAP2B, FAIM2,
APBB1, THRA, OLFM1, MAPK8IP1, PSD, APBB3, DLGAP3, FEZ1, HPCAL4, SYT1, ARK2C, POU3F3, NGEF, KIF1A, APBA1, PRRT1, AGAP1, GNG3, DUSP16, MAPRE3, PIP4K2B, SEPTIN3, HSD11B1L, PSD2

Set: CACNB3 IDG ionchannel ARCHS4 coexpression
